Relations of Homo sapiens FOXRED1 in curated interaction databases, through Pathway Commons

FOXRED1 interacts with ACAD9 (IntAct) [PMID 23260140]; ATP5F1A (IntAct) [PMID 23260140]; ATP5F1B (IntAct) [PMID 23260140]; ATP5F1C (IntAct) [PMID 23260140]; ATP5F1D (IntAct) [PMID 23260140]; ATP5MG (IntAct) [PMID 23260140]; ATP5PB (IntAct) [PMID 23260140]; ATP5PD (IntAct) [PMID 23260140]; ATP5PO (IntAct) [PMID 23260140]; AUH (BioGRID) [PMID 32877691]; C1QBP (BioGRID) [PMID 25678554]; CFTR (IntAct) [PMID 36012204]; CHCHD2 (BioGRID) [PMID 25678554]; CLPP (IntAct/BioGRID) [PMID 28514442, 31056398]; CLPX (IntAct/BioGRID) [PMID 28514442, 33961781]; COPRS (IntAct/BioGRID) [PMID 28514442, 33961781]; CPS1 (IntAct/BioGRID) [PMID 28514442, 33961781]; ECSIT (IntAct) [PMID 23260140]; ESR2 (BioGRID) [PMID 29509190]; EXOSC10 (BIND/IntAct/BioGRID) [PMID 15231747]; HCFC1 (IntAct/BioGRID) [PMID 28514442, 33961781]; HDHD5 (BioGRID) [PMID 25678554]; HNF4A (BIND) [PMID 14988562]; HNRNPH1 (BioGRID) [PMID 26760575]; HSPA2 (IntAct/BioGRID) [PMID 28514442].
FOXRED1 interacts with HSPA8 (IntAct/BioGRID) [PMID 28514442, 33961781]; HSPA9 (BioGRID) [PMID 25678554]; HSPD1 (IntAct/BioGRID) [PMID 25678554, 28514442, 33961781]; HSPE1 (BioGRID) [PMID 25678554]; IMMP2L (IntAct/BioGRID) [PMID 31617661]; IPO5 (BioGRID) [PMID 25678554]; JUN (IntAct) [PMID 25609649]; LONP1 (IntAct/BioGRID) [PMID 28514442, 33961781]; MCCC1 (IntAct/BioGRID) [PMID 28514442, 33961781]; MINPP1 (IntAct/BioGRID) [PMID 28514442, 33961781]; MOV10 (BioGRID) [PMID 22658674]; MT-ATP6 (IntAct) [PMID 23260140]; MTIF2 (IntAct/BioGRID) [PMID 28514442, 32877691, 33961781]; NARS2 (IntAct/BioGRID) [PMID 28514442, 33961781]; NDUFA10 (BioGRID) [PMID 25678554]; NDUFA4 (BioGRID) [PMID 27499296]; NDUFA5 (BioGRID) [PMID 25678554]; NDUFA8 (BioGRID) [PMID 25678554]; NDUFAF7 (IntAct/BioGRID) [PMID 28514442]; NDUFB10 (BioGRID) [PMID 25678554]; NDUFS3 (BioGRID) [PMID 25678554]; NDUFS5 (IntAct/BioGRID) [PMID 24344204, 25678554]; NR2C2 (BioGRID) [PMID 30463901]; NXF1 (BioGRID) [PMID 22658674]; PDHA1 (BioGRID) [PMID 34079125].
FOXRED1 interacts with PIK3R2 (IntAct) [PMID 28169297]; PMPCA (BioGRID) [PMID 25678554]; PMPCB (BioGRID) [PMID 25678554]; PRKN (BioGRID) [PMID 35256949]; PRMT1 (BioGRID) [PMID 34728620]; RC3H2 (BioGRID) [PMID 30209976]; RHOT2 (BioGRID) [PMID 25678554]; RTN4IP1 (IntAct/BioGRID) [PMID 28514442, 33961781]; RUNX1 (IntAct) [PMID 35914814]; S100A2 (BioGRID) [PMID 33961781]; SHMT2 (BioGRID) [PMID 22658674]; SMAD4 (BioGRID) [PMID 31932471]; SUGCT (IntAct/BioGRID) [PMID 28514442]; SYNJ1 (IntAct) [PMID 35914814]; TIMM13 (BioGRID) [PMID 25678554]; TIMM8A (BioGRID) [PMID 25678554]; TIPARP (BioGRID) [PMID 35439318]; TOMM20 (BioGRID) [PMID 25678554]; TOMM22 (BioGRID) [PMID 25678554]; TRIM67 (BioGRID) [PMID 36215168]; UFL1 (BioGRID) [PMID 32807901]; VDAC1 (IntAct) [PMID 23260140]; VDAC2 (IntAct) [PMID 23260140]; VDAC3 (IntAct) [PMID 23260140]; VIRMA (BioGRID) [PMID 29507755].
FOXRED1 interacts with ZRANB1 (BioGRID) [PMID 35944360].